complex cortical dysplasia with other brain malformations 3
Rattus norvegicus, Alliance of Genome Resources disease annotations

A complex cortical dysplasia with other brain malformations that has material basis in autosomal dominant inheritance of heterozygous mutation in the kinesin family member 2A (KIF2A) gene on chromosome 5q12.

Identifier: DOID:0090134
Synonyms: CDCBM3
Parent terms: is a autosomal dominant disease; is a complex cortical dysplasia with other brain malformations
Evidence codes: IEA electronic annotation

Associated genes (1):
- Kif2a (kinesin family member 2A): implicated via orthology, IEA based on KIF2A (Hsa)
